# Glycogenosis, Type III. Cori Disease, Debrancher Glycogenosis

Organism: Homo sapiens
Source: PathWhiz, Enrichment Map gene sets

Genes (14):
UGDH, HK2, GYS2, GUSB, GPI, Ugt2b1, UGP2, GCK, AGL, Amy2, PYGL, PGM2L1, PGM1, SI

Identifier: PW122097
